GO term: tRNA C5-cytosine methylation
Species: Rattus norvegicus
Database: Gene Ontology annotations
Description: The process whereby a cytosine in a tRNA is methylated at position 5 of the cytosine.
Identifier: GO:0002946
Parent terms: is a tRNA methylation
Child terms with annotated genes: tRNA wobble base cytosine methylation (2)
Aspect: biological process
Evidence codes: IEA electronic annotation; ISO sequence orthology

Genes annotated directly (1):
- Nsun6 (NOP2/Sun RNA methyltransferase 6): involved in, IEA; ISO

Further genes annotated to more specific terms (2):
- Nsun2 (NOP2/Sun RNA methyltransferase 2)
- Nsun3 (NOP2/Sun RNA methyltransferase 3)
